Pathway: NADH repair
Species: Homo sapiens
Database: HumanCyc, ConsensusPathDB

Genes (3):
- NAXD (NAD(P)HX dehydratase)
- NAXE (NAD(P)HX epimerase)
- GAPDH (glyceraldehyde-3-phosphate dehydrogenase)
